Organism: Mus musculus
Source: Gene Ontology annotations
Aspect: biological process
Evidence codes: IBA biological aspect of ancestor; IMP mutant phenotype

Genes annotated directly (3):
- Meikin (meiotic kinetochore factor): acts upstream of or within, IMP PMID:25533956 | involved in, IBA
- Mlh1 (mutL homolog 1): acts upstream of or within, IMP PMID:25533956
- Tex11 (testis expressed gene 11): acts upstream of or within, IMP (occurs in spermatocyte) PMID:18316482 | involved in, IBA

Further genes annotated to more specific terms (1):
M1ap

GO term: male meiosis chromosome segregation
The cell cycle process in which genetic material, in the form of chromosomes, is organized and then physically separated and apportioned to two or more sets during the meiotic cell cycle in a male.
Identifier: GO:0007060
Parent terms: is a meiotic chromosome segregation; part of male meiotic nuclear division
Child terms with annotated genes: male meiosis chromosome separation (1)
